# phosphothreonine residue binding (GO:0050816)

Organism: Homo sapiens
Source: miEAA, GO Annotations indirect mature

microRNAs (117):
- hsa-let-7b-5p
- hsa-miR-101-3p
- hsa-miR-103a-3p
- hsa-miR-107
- hsa-miR-1185-5p
- hsa-miR-124-3p
- hsa-miR-1255a
- hsa-miR-1255b-5p
- hsa-miR-1275
- hsa-miR-128-3p
- hsa-miR-1302
- hsa-miR-1303
- hsa-miR-140-5p
- hsa-miR-144-3p
- hsa-miR-155-3p
- hsa-miR-155-5p
- hsa-miR-16-5p
- hsa-miR-182-3p
- hsa-miR-182-5p
- hsa-miR-190a-3p
- hsa-miR-197-3p
- hsa-miR-199a-5p
- hsa-miR-199b-5p
- hsa-miR-200b-3p
- hsa-miR-200c-3p
- hsa-miR-203a-3p
- hsa-miR-2052
- hsa-miR-223-3p
- hsa-miR-223-5p
- hsa-miR-2392
- hsa-miR-24-3p
- hsa-miR-25-3p
- hsa-miR-27a-3p
- hsa-miR-296-3p
- hsa-miR-296-5p
- hsa-miR-30c-1-3p
- hsa-miR-30c-2-3p
- hsa-miR-30c-5p
- hsa-miR-3122
- hsa-miR-3125
- hsa-miR-3151-5p
- hsa-miR-3192-5p
- hsa-miR-32-5p
- hsa-miR-324-5p
- hsa-miR-3529-3p
- hsa-miR-3605-5p
- hsa-miR-363-3p
- hsa-miR-367-3p
- hsa-miR-3679-5p
- hsa-miR-379-3p
- hsa-miR-380-3p
- hsa-miR-384
- hsa-miR-3913-5p
- hsa-miR-3916
- hsa-miR-411-3p
- hsa-miR-4252
- hsa-miR-4298
- hsa-miR-4302
- hsa-miR-4320
- hsa-miR-4328
- hsa-miR-4425
- hsa-miR-4447
- hsa-miR-4472
- hsa-miR-4495
- hsa-miR-4525
- hsa-miR-4639-5p
- hsa-miR-4665-5p
- hsa-miR-4698
- hsa-miR-4700-5p
- hsa-miR-4701-5p
- hsa-miR-4723-5p
- hsa-miR-4733-5p
- hsa-miR-4781-5p
- hsa-miR-484
- hsa-miR-486-3p
- hsa-miR-491-5p
- hsa-miR-5010-5p
- hsa-miR-5011-5p
- hsa-miR-503-5p
- hsa-miR-5090
- hsa-miR-510-3p
- hsa-miR-5187-5p
- hsa-miR-548ag
- hsa-miR-548ai
- hsa-miR-548ba
- hsa-miR-5694
- hsa-miR-5698
- hsa-miR-570-5p
- hsa-miR-574-3p
- hsa-miR-579-3p
- hsa-miR-588
- hsa-miR-590-3p
- hsa-miR-625-5p
- hsa-miR-6501-3p
- hsa-miR-656-3p
- hsa-miR-664b-3p
- hsa-miR-6721-5p
- hsa-miR-6731-5p
- hsa-miR-6742-5p
- hsa-miR-6775-5p
- hsa-miR-6788-5p
- hsa-miR-6796-5p
- hsa-miR-6823-5p
- hsa-miR-6859-5p
- hsa-miR-6870-3p
- hsa-miR-6870-5p
- hsa-miR-6871-5p
- hsa-miR-6878-5p
- hsa-miR-7111-5p
- hsa-miR-744-5p
- hsa-miR-770-5p
- hsa-miR-8085
- hsa-miR-8485
- hsa-miR-873-5p
- hsa-miR-874-3p
- hsa-miR-92a-1-5p
- hsa-miR-92a-3p
